Organism: Caenorhabditis elegans
Source: WormEnrichr library RNAi Phenotypes WormBase 2018
Set type: genes associated with a phenotype

Genes (1037):
aars-2, abtm-1, abu-14, acdh-1, acdh-11, acdh-4, aco-2, acs-1, act-1, act-2, act-3, act-4, act-5, adk-1, adsl-1, adss-1, aex-2, age-1, aha-1, ain-1, aip-1, akt-1, akt-2, alg-1, alg-2,
alh-1, alh-13, alh-4, alh-6, ant-1.1, apm-3, apx-1, apy-1, arf-6, arg-1, asb-2, asd-1, asd-2, asg-1, asg-2, atf-6, atfs-1, atp-1, atp-2, atp-3, atp-4, axl-1, B0207.11, B0228.7, B0250.7,
B0280.9, bar-1, bath-38, bbln-1, bckd-1B, BE10.1, bed-1, bed-3, ben-1, bli-4, btb-13, bus-24, byn-1, C05C8.7, C08F8.2, C16A3.5, C16C10.9, C23G10.2, C23H5.8, C25A1.1, C25A1.16, C31H5.6, C34B2.4, C35B1.8, C35D10.8,
C35D6.4, C37C3.2, C38C6.3, C43H6.6, C46F11.5, C46H11.3, C46H11.6, C48B6.2, C50D2.1, C54C6.4, C56G3.2, cacn-1, cars-1, cash-1, cav-1, cchl-1, ccr-4, cct-1, cct-2, cct-4, cct-5, cct-7, cct-8, cdc-37, cdc-48.1,
cdc-48.2, cdc-5L, cdk-12, cdk-9, cdl-1, cdo-1, ced-4, ceh-12, ceh-13, ceh-18, ceh-20, ceh-24, ceh-31, ceh-32, ceh-36, ceh-40, ceh-57, ceh-6, ceh-60, ceh-74, cept-1, cey-4, cfim-1, cgh-1, chil-6,
chtb-1, cids-2, cif-1, cin-4, cka-2, ckr-1, clc-1, clec-106, clec-178, clik-1, clsp-1, clu-1, cmd-1, cogc-5, col-101, copb-2, coq-1, cox-4, cox-5A, cox-5B, cox-6C, cox-7C, cpf-2, cpn-3, cpsf-2,
crn-1, crt-1, csn-1, csn-2, csn-3, csn-4, csn-5, csn-6, csr-1, cth-2, ctps-1, cts-1, cul-3, cul-4, cup-2, cuti-1, cutl-18, cutl-20, cwn-1, cwn-2, cyc-1, cyc-2.1, cyld-1, cyn-12, cyn-13,
cyp-13A8, cyp-37A1, D1054.3, dab-1, daf-16, daf-18, daf-2, daf-25, daf-3, dap-3, dars-1, dbt-1, dcr-1, dct-18, ddb-1, ddl-1, ddx-15, ddx-52, der-2, dhcr-7, dhgd-1, dhs-19, disl-2, dlat-1, dlat-2,
dlc-1, dld-1, dlst-1, dnj-11, dnj-21, dnj-25, dnj-7, dpy-10, dpy-20, dpy-23, dpy-7, dpy-8, dpy-9, drh-1, drl-1, dro-1, drp-1, dsh-2, dsl-5, dut-1, dve-1, dyn-1, E02D9.1, E02H1.1, eakr-3,
ears-1, eat-6, ech-1.2, ech-6, eef-1A.1, eef-1A.2, eef-1B.1, eef-1G, eef-2, eel-1, egas-3, egl-18, egl-20, egl-45, egl-8, egl-9, ehn-3, eif-1, eif-1.A, eif-2Bbeta, eif-2Bepsilon, eif-2beta, eif-2Bgamma, eif-2gamma, eif-3.B,
eif-3.E, eif-3.F, eif-3.G, eif-3.I, eif-6, ekl-1, elb-1, elo-2, elo-5, elt-2, elt-6, emb-9, emc-1, emc-2, emc-3, emc-6, endu-2, enpl-1, epic-1, eps-8, erfa-1, ero-1, etfa-1, etfb-1, exos-3,
exos-7, F07B7.2, F10E9.4, F10E9.5, F14F3.5, F16B12.6, F21C10.10, F22B3.8, F23F1.4, F23H12.5, F25H5.10, F26A3.4, F26E4.4, F27C1.3, F27D4.4, F28D9.4, F29B9.11, F30A10.9, F31A3.5, F31D4.2, F32D8.13, F32H2.6, F35E2.8, F38C2.7, F39F10.4,
F42C5.9, F45E12.5, F45G2.8, F45H10.2, F46A9.2, F46B6.9, F47B7.2, F49C12.12, F52D10.2, F53B3.5, F53H1.4, F54D5.7, F56A8.5, F57B10.8, F57B9.3, F58F12.1, fah-1, fars-1, fars-3, fasn-1, fat-2, fat-6, fat-7, fath-1, fbf-1,
fbf-2, fbn-1, fbxa-24, fbxa-52, fbxc-40, fipr-1, fkh-10, fkh-9, flh-1, flh-2, flr-1, fos-1, frh-1, ftt-2, fubl-1, fum-1, garr-1, gars-1, gas-1, gclm-1, gcn-2, gcsh-2, gcst-1, gdh-1, gei-13,
gei-17, gei-4, gfat-1, gfl-1, git-1, gld-1, gldi-8, glf-1, gln-5, glp-1, glp-4, gly-14, gnrr-4, gob-1, gopc-1, gpa-4, gsa-1, gsp-2, gspd-1, gsr-1, gst-24, gsto-1, H06I04.3, H27M09.5, H41C03.1,
hach-1, haf-4, haps-1, hars-1, hbl-1, hda-1, hda-2, hda-3, hgrs-1, hif-1, hil-7, hinf-1, his-1, his-12, his-15, his-17, his-18, his-19, his-20, his-21, his-22, his-28, his-3, his-30, his-31,
his-33, his-38, his-39, his-4, his-43, his-44, his-46, his-47, his-48, his-5, his-50, his-51, his-52, his-53, his-54, his-56, his-57, his-58, his-59, his-60, his-61, his-62, his-65, his-66, his-68,
his-7, his-71, his-8, hlh-11, hlh-26, hlh-28, hlh-29, hmg-6, hmgr-1, hmgs-1, hpo-18, hprt-1, hrpu-2, hsf-1, hsp-1, hsp-3, hsp-4, hsp-6, hsp-60, hsp-75, iars-1, iars-2, icd-1, idha-1, ife-2,
ifg-1, ima-3, imb-2, inf-1, inpp-1, ins-7, ints-1, ints-4, irx-1, isw-1, itr-1, K01A6.4, K02E10.5, K02E2.1, K02F2.5, K04G11.1, K04H4.5, K06H7.7, K07A1.10, K07A12.5, K12H4.3, K12H4.5, K12H6.2, kars-1, kin-10,
kin-2, kle-2, klf-3, klp-18, kola-3, kqt-2, lars-1, leo-1, let-355, let-363, let-607, let-611, let-630, let-711, let-716, let-721, let-765, let-92, letm-1, lgg-1, lim-4, lin-13, lin-17, lin-23, lin-26,
lin-35, lin-41, lin-44, lin-48, lin-5, lin-61, lit-1, lmd-3, lonp-1, lpd-5, lpd-6, lpd-9, lsy-22, ltah-1.2, M01E5.4, M03C11.3, M04F3.2, M57.2, M60.4, M60.6, madf-8, mafr-1, marc-2, math-29, mbr-1,
mccc-1, mccc-2, mct-6, mdh-2, mdt-15, mec-12, mec-7, mep-1, mes-4, metr-1, mev-1, mex-3, mfap-1, mlt-8, mmcm-1, mog-7, mom-2, mrpl-1, mrpl-10, mrpl-15, mrpl-16, mrpl-2, mrpl-20, mrpl-22, mrpl-23,
mrpl-24, mrpl-30, mrpl-32, mrpl-37, mrpl-38, mrpl-4, mrpl-47, mrpl-54, mrps-18B, mrps-2, mrps-27, mrps-30, mrps-35, mrps-5, mrps-6, mrps-9, mthf-1, mtk-1, mtr-4, mut-15, mut-16, mut-7, mvk-1, myrf-1, nap-1,
nars-1, nbs-1, ncbp-1, ncbp-2, ncl-1, ndua-1, ndub-10, ndub-11, ndub-2, ndub-6, ndub-7, ndub-8, nduf-11, nduf-2.2, nduf-5, nduf-6, nduf-7, ndus-8, nfs-1, nhr-101, nhr-114, nhr-141, nhr-154, nhr-165, nhr-23,
nhr-231, nhr-25, nhr-265, nhr-34, nhr-4, nhr-50, nhr-6, nhr-61, nhr-65, nhr-67, nhr-68, nhr-7, nhr-88, nhx-2, nlp-21, nlp-40, nmt-1, noah-2, nol-16, nola-3, nosr-1, npl-4.1, npl-4.2, npp-1, npp-14,
npp-16, npp-4, npp-8, npp-9, nst-1, ntfc-1, nth-1, nuo-1, nuo-2, nuo-4, nuo-6, oac-10, oac-54, oga-1, osgn-1, osm-11, osm-7, osr-1, oxa-1, paa-1, pafo-1, pan-1, pars-1, pas-3, pas-4,
pas-5, pas-6, pas-7, pbo-1, pbs-2, pbs-3, pbs-4, pbs-6, pbs-7, pccb-1, pcyt-1, pdcd-2, pdha-1, pdhb-1, pdi-2, pdi-3, pdi-6, pek-1, pept-1, pept-3, perm-3, pes-7, pgal-1, pha-4, phb-1,
phb-2, phf-30, phkg-1, pho-1, pif-1, pigb-1, pigl-1, pign-1, pmp-3, pod-2, pop-1, popl-1, ppk-1, pqn-21, pqn-41, pqn-70, pqn-75, pqn-80, prdx-2, prel-3, pro-2, prp-17, prp-21, prp-31, prp-6,
prp-9, pry-1, pst-1, ptc-3, ptr-6, pyp-1, qars-1, qua-1, R04F11.2, R07E4.3, R07E5.19, R102.1, R10D12.8, R12A1.3, R53.4, rab-5, rab-7, rabr-2, ran-3, rars-1, rba-1, rbm-22, rbm-34, rde-1, rde-4,
rec-1, repo-1, rha-2, rhy-1, rike-1, ril-1, riok-1, rml-4, rnf-121, rnf-5, rnp-2, rnp-6, rnr-1, rnr-2, rotr-1, rpac-19, rpac-40, rpb-7, rpc-2, rpl-10a, rpl-17, rpl-18, rpl-23, rpl-23A.2, rpl-24,
rpl-36, rpl-36A, rpl-37.1, rpl-37.2, rpl-5, rpl-7A, rpl-8, rpl-9, rplp-0, rplp-2.1, rpm-1, rpn-1, rpn-11, rpn-12, rpn-2, rpn-6.1, rpn-7, rpn-8, rpn-9, rpoa-12, rps-10, rps-12, rps-15A, rps-17, rps-2,
rps-20, rps-21, rps-24, rps-28, rps-5, rpt-3, rpt-4, rpt-5, rrp-8, rrsr-1, rsd-2, rsks-1, rsp-7, rsp-8, ruvb-1, ruvb-2, sago-1, sams-1, sams-3, sams-5, sar-1, sars-1, sars-2, sbp-1, sca-1,
sco-1, scpl-4, sdha-1, sdhb-1, sdz-20, sec-11, sec-12, sec-23, sec-61.G, sek-3, sek-6, sel-1, sel-10, sel-11, serr-1, set-16, set-33, sftb-1, sfxn-2, sgk-1, shc-1, sid-2, sin-3, skn-1, sknr-1,
skr-1, slc-17.7, slc-25A18.1, slc-25A37, slc-25A42, slc-9B.2, sluh-7, smg-1, smg-2, smg-4, smg-5, smgl-2, smn-1, smo-1, smut-1, sna-3, snap-1, snap-29, snr-1, snr-2, snr-3, snr-5, snr-7, snrp-200, snrp-3,
snt-4, snu-66, spcs-1, spd-5, spg-7, spk-1, spp-17, spt-5, sptf-3, sre-3, sri-14, srpa-68, sru-15, srv-7, srxa-6, srz-23, stc-1, stn-1, suca-1, sup-37, sym-2, T02D1.7, T02H6.11, T03G6.1, T06C12.9,
T07A9.14, T07D10.3, T08B1.1, T08E11.1, T10B5.4, T10E9.6, T14B4.19, T17H7.7, T19B4.5, T23B5.3, T23D8.3, T24B8.7, T25B9.9, T25F10.1, T25G12.3, T25G3.3, T26C5.2, T26E3.7, tag-151, tald-1, tars-1, tba-1, tba-2, tba-4, tbb-1,
tbb-2, tbx-36, tceb-3, tcer-1, tdo-2, teg-4, tgs-1, tif-1A, timm-17B.1, timm-23, tin-44, tir-1, tkt-1, tomm-20, tomm-22, tomm-40, top-2, tpst-2, tra-1, trd-1, tsr-1, ttc-36, ttc-4, ttll-15, tufm-1,
tufm-2, uaf-1, uaf-2, uba-2, uba-5, ubc-1, ubc-13, ubc-7, ubql-1, ubr-1, ubxn-4, ucr-1, ufd-1, ufd-2, ufd-3, ugt-44, unc-30, unc-62, uri-1, use-1, usp-50, utp-14, vab-3, vars-1, vep-1,
vha-1, vha-11, vha-12, vha-17, vha-2, vha-3, vha-6, vhp-1, vps-11, vps-18, vps-33.1, vps-36, vps-37, vps-39, vps-41, vsra-1, W02D3.4, W02D9.2, W03C9.5, W06E11.1, W09C3.3, W10G11.19, wah-1, wars-1, wdr-12,
wdr-23, wdr-46, wrt-7, xpa-1, xpo-1, xpo-2, Y116A8C.20, Y116A8C.33, Y119C1B.3, Y17G9B.5, Y22D7AL.10, Y32H12A.6, Y38E10A.24, Y39B6A.1, Y39B6A.13, Y41C4A.9, Y44F5A.1, Y45F10D.7, Y47G6A.15, Y47G6A.9, Y49F6B.2, Y53F4A.2, Y53G8AR.6, Y54G9A.7, Y56A3A.30,
Y57E12AL.6, Y57G11C.3, Y57G11C.31, Y60A9.3, Y61A9LA.10, Y71F9AL.12, Y71H2AL.2, Y73B3A.18, Y73F8A.32, Y75B8A.7, Y77E11A.7, Y81G3A.4, Y82E9BR.2, Y82E9BR.3, Y87G2A.1, Y87G2A.13, Y92H12BL.1, zfp-1, zfp-3, zipt-11, ZK1127.3, ZK1127.4, ZK1127.5, ZK1127.6, ZK1128.3,
ZK218.3, ZK353.9, ZK355.3, ZK484.7, ZK813.1, zmp-2, znf-236, znf-622, ztf-17, ztf-2, ztf-22, ztf-23

Set: transgene expression increased WBPhenotype:0001236
